DACH2 (dachshund family transcription factor 2)
Homo sapiens, ChEA3 tissue library, prostate

Content: genes co-expressed with the factor in samples of this tissue

Co-expressed genes (300):
RP11-345E19.2, FCF1P9, GEMIN8P3, AADACL4, RP4-700A9.1, SNRPFP2, NDUFB4P8, RP1-159A19.3, RP11-223J15.2, RP11-54O7.10, RP11-345P4.11, NBPF6, RP5-891H21.5, KNCN, RP11-216N21.2, RP11-163G10.4, TLR12P, STAP1, RPL23AP19, SCB-64M4.1, TMEM82, RP11-456J20.1, RPL15P1, CROCCP1, AP001052.1,
POU3F1, RP4-609E1.2, CYLC2, CRIPTO3, RP4-714D9.4, RP11-429P3.2, PSAT1P3, GUCA2A, SAMD7, MYBPHL, RPL34P1, CATSPER4, EEF1GP7, CT55, DNAJC19P7, AC004158.1, USP9YP4, AC243945.1, RP11-76N22.1, MTND2P29, ARL5AP3, RPL7P7, GLRA2, NT5C1A, LRRC37A12P,
CCDC172, GAPDHP74, CLEC4C, RP4-603I14.3, HSFY1, RP11-422P24.9, RP11-40H20.5, PLA2G12AP1, RP11-414C16.1, RP11-26H16.1, RP4-758J24.4, HMGB3P10, RPS26P31, AC138035.3, HSPB9, RP11-927P21.9, CCNB1IP1P1, TTC9B, RP11-496D1.2, HTR6, RP11-386I14.2, AL357140.1, GAPDHP27, ZNF781, ANAPC10P1,
RP11-404P21.8, CARM1LP, TPI1P1, RP13-279N23.2, RP11-157D18.2, RP11-305E17.4, RP5-1115A15.2, EPS8L3, RBMX2P3, BRI3P1, HSPE1P27, RP4-533D7.3, RP11-91A18.1, RP11-431K24.2, RP11-342M1.7, RP13-15M17.1, PSG5, ADGRF5P1, NGF, HSPE1P10, C8orf74, RP11-310N16.1, FSHR, RP1-130L23.1, ELAVL4,
SLC25A6P3, TARM1, RP5-882O7.1, RP11-475E11.9, RP11-82H13.2, RP11-486A14.1, AMY2A, AL355480.3, GTF2IRD2P1, UNC45B, CFL1P3, RPL23AP85, RP11-184I16.3, VDAC2P3, FTLP10, CROCCP4, RP11-430L17.1, CELA3B, RAET1E, STARD6, AC093826.1, ESPNP, CALR4P, RP4-657E11.10, GABRD,
TIE1, RASGRF1, GJA4, OXCT2P1, CHIAP3, CACNA1F, TAS1R1, NBPF4, OR8S1, RP11-496H15.2, FAAH, GRM1, RP4-654C18.1, BTBD6P1, CDCP2, NDST3, SPATA32, ACAP3, CELA3A, NENFP1, MAGEB10, MSH4, RPS26P47, RP11-330C7.3, RP5-882O7.4,
HEYL, HMGN2P15, CTD-3105H18.18, PRSS40A, AC073476.1, PKMP1, RP11-624J6.2, RP1-224A6.8, ARHGEF10L, RP11-132G19.3, RP11-687F6.4, RP11-201O14.2, HES4, RP11-487E1.2, CLCN3P1, UOX, SEC14L5, TSPAN16, CTC-543D15.1, HSD3B2, MAP1LC3BP1, MTCO3P2, RP11-446E24.4, SLC2A7, CLEC17A,
PGAM1P11, RP11-96L14.7, RP11-368J21.3, UBE2V2P3, PGBP, RP11-872D17.8, SCARF1, TMEM240, CELA2A, CROCC, OLA1P2, ZBP1, RP11-5P18.1, LRRC10, AGBL4, CHD5, CASZ1, RP1-134O19.3, RP5-961K14.2, RP11-1021N1.1, PSORS1C1, TNFRSF4, LRRC37A5P, ZBTB48, CELA2B,
RP4-633I8.3, SCNN1D, DRD4, RP4-713B5.2, PROK1, TAFA3, RPL23AP17, SNTG1, PRF1, RP3-423B22.5, RPL6P2, DLGAP3, WFDC12, RP4-665N4.4, GEMIN8P4, AGMO, PRDM16, MMP23B, APOF, GSTT4, OXCT2, A3GALT2, AKNAD1, ADAM1B, HES5,
UBL4B, MTND2P28, RP11-346M5.1, RP5-994D16.12, DPEP2, BSND, MTND5P12, AC010287.1, MPL, ANGPTL7, GPR83, RP4-631H13.6, FANK1, CTD-2542C24.2, ISLR2, RPL7P8, AC019109.1, CPLX4, ZNF826P, C1orf167, RP4-580O19.2, ZNF859P, DYNLT5, FCN3, GLIS1,
HSD3BP5, MIB2, RP11-426L16.10, MEAF6, LDHC, HSPG2, AJAP1, IARS2P1, ADGRL4, INTS11, SEPTIN14P19, MKNK1, SRSF12, AC010886.2, ACTG1P20, CTB-159G17.3, HNRNPA1P68, HYI, PRORY, SYTL1, AZIN2, AMPH, RP4-591B8.2, GS1-124K5.2, AKR7A3,
RP5-1056L3.3, FAAP20, RP5-1155K23.4, RP11-335E14.1, AL445183.1, CD300LD, RP11-77K12.7, NOC2LP2, RP4-641G12.3, OR6K1P, RP4-730K3.3, DMBX1, FAM178B, GRK7, MYOM3, TTBK1, RP11-680G24.4, TEX38, TTLL10, EIF5AP2, CHRM5, RP11-386I23.1, UBE2FP3, STKLD1, BMP8B
